Factor: PHF10 (PHD finger protein 10)
Species: Homo sapiens
Database: ChIP-Atlas target genes
Method: ChIP-seq peaks within 1 kb of the transcription start site, averaged over public experiments; at most 1,000 genes are listed

Genes ranked by mean peak score (24):
- CA11 (carbonic anhydrase 11 (inactive))
- OASL (2'-5'-oligoadenylate synthetase like)
- ITPRIP (inositol 1,4,5-trisphosphate receptor interacting protein)
- USP17L5 (ubiquitin specific peptidase 17 like family member 5)
- USP17L30 (ubiquitin specific peptidase 17 like family member 30)
- USP17L29 (ubiquitin specific peptidase 17 like family member 29)
- USP17L28 (ubiquitin specific peptidase 17 like family member 28)
- USP17L27 (ubiquitin specific peptidase 17 like family member 27)
- USP17L26 (ubiquitin specific peptidase 17 like family member 26)
- USP17L25 (ubiquitin specific peptidase 17 like family member 25)
- USP17L24 (ubiquitin specific peptidase 17 like family member 24)
- GBA1 (glucosylceramidase beta 1)
- PAXBP1 (PAX3 and PAX7 binding protein 1)
- QRICH1 (glutamine rich 1)
- SNX16 (sorting nexin 16)
- USP17L15 (ubiquitin specific peptidase 17 like family member 15)
- STX6 (syntaxin 6)
- IQSEC3 (IQ motif and Sec7 domain ArfGEF 3)
- MN1 (MN1 proto-oncogene, transcriptional regulator)
- CPLX2 (complexin 2)
- MDGA1 (MAM domain containing glycosylphosphatidylinositol anchor 1)
- ZDHHC8 (zDHHC palmitoyltransferase 8)
- ERF (ETS2 repressor factor)
- CASP3 (caspase 3)
